Organism: Homo sapiens
Source: Enrichr library CellMarker 2024
Set type: marker genes of a cell type
Resource: http://bio-bigdata.hrbmu.edu.cn/CellMarker/

Genes (28):
- CD44 (CD44 molecule (IN blood group))
- CD19 (CD19 molecule)
- TAGLN (transgelin)
- DCN (decorin)
- THY1 (Thy-1 cell surface antigen)
- PDGFRB (platelet derived growth factor receptor beta)
- CAV1 (caveolin 1)
- PDGFRA (platelet derived growth factor receptor alpha)
- DDR2 (discoidin domain receptor tyrosine kinase 2)
- COL1A2 (collagen type I alpha 2 chain)
- PDPN (podoplanin)
- CEL (carboxyl ester lipase)
- PTPRC (protein tyrosine phosphatase receptor type C)
- LRP1 (LDL receptor related protein 1)
- NT5E (5'-nucleotidase ecto)
- NECTIN1 (nectin cell adhesion molecule 1)
- CD47 (CD47 molecule)
- VEGFA (vascular endothelial growth factor A)
- MME (membrane metalloendopeptidase)
- S100A4 (S100 calcium binding protein A4)
- CD81 (CD81 molecule)
- COL1A1 (collagen type I alpha 1 chain)
- FBLN1 (fibulin 1)
- ITGB1 (integrin subunit beta 1)
- CD34 (CD34 molecule)
- ECM2 (extracellular matrix protein 2)
- NGFR (nerve growth factor receptor)
- MFAP5 (microfibril associated protein 5)

Set: Fibroblast Undefined Human
